Phenotype: embryonic camera-type eye formation
Species: Danio rerio
Database: ZFIN single-gene phenotypes, by affected structure or process
Description: The developmental process pertaining to the initial formation of a camera-type eye from unspecified neurectoderm. This process begins with the differentiation of cells that form the optic field and ends when the optic cup has attained its shape.
Identifier: GO:0060900
Parent terms: is a anatomical structure formation involved in morphogenesis; part of embryonic camera-type eye morphogenesis
Child terms with annotated genes: optic cup morphogenesis involved in camera-type eye development (24); optic vesicle formation (2); lens placode formation involved in camera-type eye formation (1)
Aspect: biological process

Genes whose perturbation gives this phenotype (1):
- draxina (dorsal inhibitory axon guidance protein a): (disrupted) WT + MO1-draxina ZDB-PUB-120125-37

Further genes annotated to more specific terms (27):
- sufu (suppressor of fused homolog (Drosophila))
- fzd8a (frizzled class receptor 8a)
- foxd3 (forkhead box D3)
- vsx2 (visual system homeobox 2)
- plxna2 (plexin A2)
- rerea (arginine-glutamic acid dipeptide (RE) repeats a)
- tfap2a (transcription factor AP-2 alpha)
- foxc1a (forkhead box C1a)
- slbp (stem-loop histone mRNA binding protein)
- sema6a (sema domain, transmembrane domain (TM), and cytoplasmic domain, (semaphorin) 6A)
- rarga (retinoic acid receptor gamma a)
- eftud2 (elongation factor Tu GTP binding domain containing 2)
- sema6ca (sema domain, transmembrane domain (TM), and cytoplasmic domain, (semaphorin) 6Ca)
- ntn1a (netrin 1a)
- adamts16 (ADAM metallopeptidase with thrombospondin type 1 motif, 16)
- emx2 (empty spiracles homeobox 2)
- lamb1a (laminin subunit beta 1a)
- paf1 (PAF1 homolog, Paf1/RNA polymerase II complex component)
- rax (retina and anterior neural fold homeobox)
- plxna1a (plexin A1a)
- lama1 (laminin subunit alpha 1)
- pax2a (paired box 2a)
- traf4a (tnf receptor-associated factor 4a)
- hspa8 (heat shock protein 8)
- mab21l2 (mab-21-like 2)
- pitx2 (paired-like homeodomain 2)
- tln1 (talin 1)
